Organism: Drosophila melanogaster
Source: Gene Ontology annotations
Aspect: biological process
Evidence codes: IMP mutant phenotype

Genes annotated directly (1):
- dl (dorsal): involved in, IMP PMID:27163255

Further genes annotated to more specific terms (6):
- DnaJ-1 (DnaJ-like-1)
- lz (lozenge)
- Mlf (Myelodysplasia/myeloid leukemia factor)
- N (Notch)
- Pi3K92E (Phosphatidylinositol 3-kinase 92E)
- wg (wingless)

GO term: positive regulation of hemocyte differentiation
Any process that activates or increases the frequency, rate or extent of hemocyte differentiation.
Identifier: GO:0045612
Synonyms: positive regulation of arthropod blood cell differentiation; up regulation of hemocyte differentiation; up-regulation of hemocyte differentiation; upregulation of hemocyte differentiation
Parent terms: is a positive regulation of immune system process; is a positive regulation of cell differentiation; is a regulation of hemocyte differentiation
Regulates: positively regulates hemocyte differentiation
Child terms with annotated genes: positive regulation of lamellocyte differentiation (1); positive regulation of crystal cell differentiation (6); positive regulation of plasmatocyte differentiation (1)
